# PIK3C2A

Organism: Homo sapiens
Source: Harmonizome dataset Pathway Commons Protein-Protein Interactions
Set type: interacting protein
Association: protein-protein associations from low-throughput or high-throughput protein-protein interaction data
Measurement: association by data aggregation

phosphatidylinositol-4-phosphate 3-kinase, catalytic subunit type 2 alpha. The protein encoded by this gene belongs to the phosphoinositide 3-kinase (PI3K) family. PI3-kinases play roles in signaling pathways involved in cell proliferation, oncogenic transformation, cell survival, cell migration, and intracellular protein trafficking. This protein contains a lipid kinase catalytic domain as well as a C-terminal C2 domain, a characteristic of class II PI3-kinases. C2 domains act as calcium-dependent phospholipid binding motifs that mediate translocation of proteins to membranes, and may also mediate protein-protein interactions. The PI3-kinase activity of this protein is not sensitive to nanomolar levels of the inhibitor wortmanin. This protein was shown to be able to be activated by insulin and may be involved in integrin-dependent signaling. [provided by RefSeq, Jul 2008] (NCBI Entrez Gene Database, 5286)

Genes (519):
ABI1, ABI2, ABL1, ABL2, ABLIM1, ACACA, ACTA1, ACTB, ACTBL2, ACTC1, ACTG1, ACTR2, ACTR3, AFDN, AFP, AGAP3, AKT1, AKT2, AKT3, ALYREF, AMOT, AMPD2, ANGPT1, ANKFY1, ANXA2,
AP2A1, AP2A2, AP2B1, AP3B2, APLP1, ARAF, ARHGAP17, ARHGAP21, ARHGAP32, ARHGEF11, ARHGEF12, ARHGEF2, ARHGEF6, ARPC1A, ARPC2, ARPC3, ARPC4, ARPC5, ARR3, ARRB1, ARRB2, ATG7, ATM, ATR, AURKA,
AURKB, BACH2, BAD, BAIAP2, BCLAF1, BLK, BLTP3B, BOLA2, BRAF, BRK1, BSN, CALD1, CALM1, CAMK2A, CAMK2B, CAMK2D, CAMKK1, CAMKK2, CAPN1, CBL, CCDC6, CDC25C, CDC42, CDC42EP1, CDK1,
CDK12, CDK13, CDK16, CDK17, CDK18, CDK2, CDK3, CDK4, CDK5, CDK7, CDK9, CENPF, CEP170, CEP170B, CFL1, CHMP3, CHUK, CLASP1, CLASP2, CLINT1, CLTA, CLTB, CLTC, CPNE1, CPNE8,
CRTC2, CRTC3, CSK, CSN2, CSNK1A1, CSNK1A1L, CSNK1D, CSNK1E, CSNK1G1, CSNK1G2, CSNK1G3, CSNK2A1, CTNNA1, CTTN, CUL5, CYFIP2, CYLD, DCC, DDX3X, DDX5, DDX6, DENND1A, DENND4A, DENND4C, DGKE,
DGKG, DGKH, DGKZ, DHRS2, DHX15, DMD, DMTN, DNAH3, DNAJC6, DOCK11, DPY30, EDC3, EEF1A1, EEF1A2, EFNB1, EFNB2, EGFR, EIF2AK4, EIF3A, EIF3I, EIF4B, EIF4E2, EPB41L3, EPHA2, EPHA5,
EPHA7, EPHB1, EPHB2, EPHB3, EPHB4, ERBB2, ERH, EXO1, FASN, FER, FES, FGR, FKBP4, FLNA, FOXO3, FYN, G3BP1, GAPDH, GAPVD1, GARRE1, GIGYF1, GIGYF2, GRB2, GRIP1, GSN,
H1-1, H1-10, H1-2, H2AC13, H2AC21, H2AX, H2BC17, H4C6, HCK, HDAC2, HDAC4, HDAC5, HDAC7, HDLBP, HGS, HNRNPA1, HNRNPD, HNRNPH1, HNRNPK, HNRNPM, HNRNPU, HRAS, HSP90AB1, HSPA1B, HSPA1L,
HSPA5, HSPA6, HSPA7, HSPA8, HSPA9, HTATSF1, IGF1R, IGF2BP1, INA, INSR, IRS2, IRS4, ITGAV, ITGB3, KCTD3, KDR, KIAA0930, KIAA1671, KIF1B, KIF1C, KIF2C, KIF3A, KLC2, KLC4, KPNB1,
KSR1, KTN1, LARP1, LEO1, LGR4, LIMA1, LMO7, LRP11, LUZP1, LYN, MAGED2, MAP1LC3A, MAP2K1, MAP2K2, MAP3K1, MAP3K11, MAP3K14, MAP3K2, MAP3K7, MAP4K2, MAPK1, MAPK14, MAPK15, MAPK3, MARK1,
MARK2, MARK3, MAST2, MELK, MLH1, MOB1A, MPRIP, MRAS, MTMR12, MTOR, MTREX, MYH9, MYL6, MYO10, MYO1C, MYOCD, NADK, NAV1, NCK1, NCKAP1, NCKIPSD, NDUFS1, NEK9, NELFA, NELFB,
NF1, NLK, NOLC1, NONO, NOP10, NOP56, NPM1, NRAS, NSUN2, NTN1, NTN3, NTN4, NTNG1, NTNG2, NUCLEOLIN, PA2G4, PABPC1, PAK4, PAK5, PARP8, PDE4D, PDGFA, PDGFB, PDGFC, PDGFD,
PDGFRA, PDGFRB, PDPK1, PFKFB2, PGK1, PHKA2, PHKG2, PHLDB2, PI4KB, PIK3C2B, PIK3R2, PKM, PKP2, PLA1A, PLEKHA5, PLEKHA7, PLK1, PMS1, PMS2, POLR1A, POLR1C, POLR1E, POLR1G, POLR2E, POTEKP,
PPFIA1, PPFIBP1, PPIA, PPM1A, PPM1B, PPM1H, PPP1R12A, PPP2R1A, PPP2R5D, PRKAA1, PRKCA, PRKCB, PRKCD, PRKCE, PRKCG, PRKCH, PRKCI, PRKCQ, PRKCZ, PRKD1, PRKD2, PRKD3, PRKDC, PRMT5, PRP4K,
PTCH2, PTK2, PTK2B, PTPN13, PTPN14, PUM1, R3HDM1, R3HDM2, RAB11FIP1, RAB11FIP2, RAB11FIP5, RAC1, RAF1, RALGPS2, RANGAP1, RAPGEF6, RASAL2, RBM10, REEP4, RGS3, RICTOR, ROCK1, ROCK2, RPA1, RPL11,
RPL12, RPL18, RPL19, RPL21, RPL22, RPL26, RPL3, RPL30, RPL31, RPL35, RPL35A, RPL36, RPL4, RPL6, RPL7, RPL7A, RPLP0, RPLP1, RPLP2, RPS17, RPS19, RPS2, RPS3, RPS3A, RPS4X,
RPS6KA1, RPS6KA3, RPS6KA4, RPS6KA6, RPS8, RRAS, RRAS2, RTKN, S100A9, SACK1B, SAG, SAMD4A, SAMD4B, SCYL2, SF3B1, SF3B2, SFPQ, SGK1, SH3PXD2A, SH3RF1, SH3RF3, SHKBP1, SHROOM3, SIPA1L3, SLK,
SNRPD1, SNRPD2, SORBS1, SORBS2, SPIN1, SPIN3, SPRY1, SPRY2, SPRY3, SPRY4, SPTAN1, SRC, SRGAP2, SRPK2, SRRM2, STAM, STAMBP, STAT1, STK16, STK3, STK38, STK38L, STXBP5, TAB1, TANC2,
TARS1, TBC1D1, TBC1D22A, TBC1D22B, TBC1D4, TBC1D5, TBK1, TCOF1, TEC, TEK, THRAP3, TKT, TMOD3, TMPO, TNK1, TP53BP2, TPD52L1, TRIM27, TRIM28, TRIM32, TSC2, TTC28, TTN, TUBA1C, TUBA3C,
TUBA4A, TUBB, TUBB2A, TUBB3, TUBB4B, TYK2, UBA52, UBB, UBC, ULK3, USP24, USP54, USP8, VCP, VEGFA, VIM, VIPAS39, VPS33B, VPS35, VTN, WAS, WASF1, WASF2, WASF3, WASL,
WDR77, WEE1, WIPF1, WIPF2, WNK1, XRCC5, XRCC6, YBX1, YES1, YWHAB, YWHAE, YWHAG, YWHAH, YWHAQ, YWHAZ, ZCCHC8, ZFP36L2, ZRANB2, ZYX

Link: http://www.ncbi.nlm.nih.gov/gene/5286
